microRNA set: RAP2C
Species: Homo sapiens
Database: miEAA, miRTarBase mature

microRNAs (76):
hsa-let-7b-5p, hsa-miR-100-5p, hsa-miR-101-3p, hsa-miR-106a-5p, hsa-miR-106b-5p, hsa-miR-1252-3p, hsa-miR-130b-3p, hsa-miR-139-5p, hsa-miR-141-3p, hsa-miR-142-5p, hsa-miR-144-3p, hsa-miR-15a-5p, hsa-miR-15b-5p, hsa-miR-16-5p, hsa-miR-17-5p, hsa-miR-181b-2-3p, hsa-miR-181b-3p, hsa-miR-195-5p, hsa-miR-19a-3p, hsa-miR-19b-3p, hsa-miR-200a-3p, hsa-miR-200b-3p, hsa-miR-200c-3p, hsa-miR-20a-5p, hsa-miR-20b-5p,
hsa-miR-24-3p, hsa-miR-26b-5p, hsa-miR-29b-2-5p, hsa-miR-300, hsa-miR-3187-3p, hsa-miR-323a-3p, hsa-miR-33a-5p, hsa-miR-3609, hsa-miR-3646, hsa-miR-3659, hsa-miR-375-3p, hsa-miR-381-3p, hsa-miR-423-3p, hsa-miR-429, hsa-miR-4420, hsa-miR-4529-5p, hsa-miR-454-3p, hsa-miR-4658, hsa-miR-4682, hsa-miR-4686, hsa-miR-4700-3p, hsa-miR-4775, hsa-miR-4796-3p, hsa-miR-4798-5p, hsa-miR-496,
hsa-miR-5003-3p, hsa-miR-519a-3p, hsa-miR-519b-3p, hsa-miR-519c-3p, hsa-miR-519d-3p, hsa-miR-526b-3p, hsa-miR-548ah-5p, hsa-miR-5590-3p, hsa-miR-5681b, hsa-miR-574-5p, hsa-miR-582-5p, hsa-miR-590-3p, hsa-miR-653-3p, hsa-miR-659-3p, hsa-miR-6740-5p, hsa-miR-6790-5p, hsa-miR-6828-3p, hsa-miR-6869-5p, hsa-miR-6882-5p, hsa-miR-767-3p, hsa-miR-7856-5p, hsa-miR-8055, hsa-miR-8081, hsa-miR-8084, hsa-miR-8088,
hsa-miR-93-5p
